Organism: Candida albicans SC5314
Source: Gene Ontology annotations
Aspect: biological process
Evidence codes: IBA biological aspect of ancestor

Genes annotated directly (1):
- SPO11 (Spo11p): involved in, IBA

GO term: meiotic DNA double-strand break processing
The cell cycle process in which the 5' to 3' exonucleolytic resection of the DNA at the site of the break to form a 3' single-strand DNA overhang occurs. This takes place during meiosis.
Identifier: GO:0000706
Parent terms: is a DNA double-strand break processing; is a meiotic cell cycle process
